# Gata2 (GATA binding protein 2) (part 4 of 5)

Organism: Mus musculus
Source: TFLink, small- and large-scale evidence

Targets, continued:
Sema4b, Sema4c, Sema4d, Sema5a, Sema5b, Sema6a, Sema6b, Sema6c, Sema6d, Sema7a, Semg1, Senp1, Senp2, Senp3, Senp5, Senp6, Senp7, Senp8, Sephs2, Sepsecs, Septin1, Septin10, Septin11, Septin14, Septin2,
Septin3, Septin4, Septin6, Septin7, Septin8, Septin9, Serac1, Serbp1, Serf2, Sergef, Serhl, Serinc1, Serinc3, Serinc4, Serinc5, Serp1, Serp2, Serpina3a, Serpina3f, Serpina3g, Serpina3j, Serpina3m, Serpina7, Serpina9, Serpinb10,
Serpinb11, Serpinb12, Serpinb1a, Serpinb2, Serpinb3d, Serpinb5, Serpinb6a, Serpinb6b, Serpinb6c, Serpinb8, Serpinb9, Serpinb9c, Serpinb9d, Serpinc1, Serpine1, Serpine2, Serpinf1, Serpinf2, Serping1, Serpinh1, Serpini1, Sertad1, Sertad2, Sertad3, Sertad4,
Sertm1, Sesn1, Sesn2, Sesn3, Sestd1, Set, Setbp1, Setd1a, Setd1b, Setd2, Setd3, Setd5, Setd6, Setd7, Setdb2, Setmar, Setx, Sez6, Sez6l, Sez6l2, Sf1, Sf3a1, Sf3a2, Sf3a3, Sf3b1,
Sf3b2, Sf3b3, Sf3b4, Sf3b6, Sfi1, Sfmbt1, Sfmbt2, Sfpq, Sfr1, Sfrp1, Sfrp2, Sfrp4, Sfswap, Sft2d1, Sft2d2, Sftpd, Sfxn1, Sfxn2, Sfxn3, Sfxn4, Sfxn5, Sgca, Sgcb, Sgcd, Sgce,
Sgcg, Sgf29, Sgip1, Sgk1, Sgk3, Sgms1, Sgo1, Sgo2, Sgo2b, Sgpl1, Sgpp1, Sgsh, Sgsm1, Sgsm2, Sgsm3, Sgta, Sgtb, Sh2b1, Sh2b3, Sh2d3c, Sh2d5, Sh2d7, Sh3bgrl, Sh3bgrl2, Sh3bgrl3,
Sh3bp1, Sh3bp2, Sh3bp4, Sh3bp5, Sh3bp5l, Sh3d19, Sh3gl1, Sh3gl2, Sh3gl3, Sh3glb1, Sh3glb2, Sh3kbp1, Sh3rf1, Sh3rf2, Sh3rf3, Sh3tc1, Sh3yl1, Shank1, Shank2, Shank3, Sharpin, Shb, Shc1, Shc2, Shc3,
Shc4, Shcbp1, Shcbp1l, Shd, Shf, Shfl, Shisa2, Shisa3, Shisa5, Shisa6, Shisa7, Shisa9, Shisal2a, Shisal2b, Shkbp1, Shld1, Shld2, Shmt1, Shmt2, Shoc2, Shox2, Shprh, Shq1, Shroom1, Shroom2,
Shroom3, Shroom4, Siae, Siah1a, Siah2, Siah3, Sidt1, Sidt2, Sigirr, Siglec1, Siglec15, Siglec5, Siglecg, Siglecl2, Sigmar1, Sik1, Sik2, Sik3, Sike1, Sil1, Sim1, Simc1, Sin3a, Sin3b, Sinhcaf,
Sipa1, Sipa1l1, Sipa1l2, Sipa1l3, Sir2l1, Siral2, Sirpa, Sirpd, Sirt1, Sirt2, Sirt3, Sirt4, Sirt6, Sirt7, Sis, Siva1, Six1, Six4, Six5, Ska2, Ska3, Skap1, Skap2, Ski, Skic2,
Skic3, Skic8, Skida1, Skil, Skint11, Skint7, Skor1, Skp1, Skp2, Sla, Slain1, Slain2, Slamf6, Slamf9, Slbp, Slc10a3, Slc10a4, Slc10a5, Slc10a6, Slc10a7, Slc11a1, Slc11a2, Slc12a1, Slc12a2, Slc12a4,
Slc12a5, Slc12a6, Slc12a7, Slc12a8, Slc12a9, Slc13a1, Slc13a2, Slc13a3, Slc13a4, Slc13a5, Slc14a1, Slc14a2, Slc15a1, Slc15a2, Slc15a3, Slc15a4, Slc15a5, Slc16a1, Slc16a10, Slc16a14, Slc16a3, Slc16a5, Slc16a6, Slc16a7, Slc16a9,
Slc17a4, Slc17a5, Slc17a8, Slc17a9, Slc18a1, Slc18a2, Slc18b1, Slc19a1, Slc19a2, Slc1a1, Slc1a2, Slc1a3, Slc1a4, Slc1a5, Slc1a6, Slc1a7, Slc20a1, Slc20a2, Slc22a1, Slc22a12, Slc22a13, Slc22a15, Slc22a16, Slc22a17, Slc22a21,
Slc22a23, Slc22a3, Slc22a4, Slc22a5, Slc22a6, Slc23a1, Slc23a2, Slc24a1, Slc24a2, Slc24a3, Slc24a4, Slc24a5, Slc25a12, Slc25a14, Slc25a15, Slc25a16, Slc25a17, Slc25a19, Slc25a20, Slc25a21, Slc25a22, Slc25a23, Slc25a25, Slc25a26, Slc25a27,
Slc25a28, Slc25a29, Slc25a3, Slc25a30, Slc25a31, Slc25a32, Slc25a34, Slc25a35, Slc25a36, Slc25a38, Slc25a39, Slc25a4, Slc25a40, Slc25a42, Slc25a43, Slc25a44, Slc25a45, Slc25a46, Slc25a47, Slc25a51, Slc25a53, Slc25a54, Slc26a1, Slc26a11, Slc26a2,
Slc26a3, Slc26a5, Slc26a6, Slc26a7, Slc26a9, Slc27a2, Slc27a3, Slc27a4, Slc27a5, Slc27a6, Slc29a1, Slc29a3, Slc29a4, Slc2a1, Slc2a10, Slc2a12, Slc2a13, Slc2a3, Slc2a5, Slc2a6, Slc2a8, Slc2a9, Slc30a1, Slc30a10, Slc30a2,
Slc30a3, Slc30a4, Slc30a5, Slc30a6, Slc30a7, Slc30a8, Slc30a9, Slc31a1, Slc31a2, Slc32a1, Slc33a1, Slc33a2, Slc34a2, Slc34a3, Slc35a1, Slc35a2, Slc35a3, Slc35a4, Slc35a5, Slc35b1, Slc35b2, Slc35b3, Slc35b4, Slc35c1, Slc35d1,
Slc35d2, Slc35e1, Slc35e2, Slc35e3, Slc35e4, Slc35f2, Slc35f5, Slc35f6, Slc35g1, Slc35h1, Slc36a1, Slc36a4, Slc37a1, Slc37a2, Slc37a3, Slc37a4, Slc38a1, Slc38a10, Slc38a12, Slc38a2, Slc38a3, Slc38a6, Slc38a7, Slc38a8, Slc38a9,
Slc39a1, Slc39a10, Slc39a11, Slc39a12, Slc39a13, Slc39a14, Slc39a2, Slc39a3, Slc39a4, Slc39a6, Slc39a8, Slc39a9, Slc3a2, Slc40a1, Slc41a1, Slc41a2, Slc41a3, Slc43a1, Slc43a2, Slc43a3, Slc44a1, Slc44a3, Slc44a5, Slc45a1, Slc45a3,
Slc45a4, Slc46a3, Slc47a1, Slc47a2, Slc48a1, Slc49a3, Slc49a4, Slc4a1, Slc4a10, Slc4a11, Slc4a1ap, Slc4a2, Slc4a3, Slc4a4, Slc4a5, Slc4a7, Slc4a8, Slc50a1, Slc51a, Slc52a2, Slc52a3, Slc5a1, Slc5a10, Slc5a11, Slc5a3,
Slc5a5, Slc5a6, Slc5a8, Slc5a9, Slc60a1, Slc60a2a, Slc60a2b, Slc60a2c, Slc61a1, Slc66a1, Slc66a2, Slc66a3, Slc67a1, Slc67a2, Slc68a1, Slc68a2, Slc6a12, Slc6a13, Slc6a15, Slc6a16, Slc6a17, Slc6a19, Slc6a20a, Slc6a20b, Slc6a21,
Slc6a3, Slc6a4, Slc6a5, Slc6a6, Slc6a8, Slc6a9, Slc71a2, Slc72a1, Slc75a1, Slc7a1, Slc7a10, Slc7a11, Slc7a15, Slc7a2, Slc7a4, Slc7a5, Slc7a6, Slc7a6os, Slc7a7, Slc7a8, Slc7a9, Slc8a3, Slc8b1, Slc9a1, Slc9a2,
Slc9a3, Slc9a4, Slc9a5, Slc9a6, Slc9a8, Slc9a9, Slc9b1, Slc9b2, Slc9c1, Slc9d1, Slco1a4, Slco1a5, Slco1a7, Slco1b2, Slco2a1, Slco2b1, Slco3a1, Slco4a1, Slco4c1, Slco5a1, Slco6c1, Slf1, Slf2, Slfn14, Slfn2,
Slfn5, Slfn8, Slfn9, Slirp, Slit1, Slit2, Slit3, Slitrk3, Slitrk5, Slk, Slmap, Slpi, Sltm, Slu7, Slx1b, Slx4, Slx4ip, Slx9, Smad1, Smad2, Smad3, Smad4, Smad5, Smad6, Smad7,
Smap1, Smap2, Smarca4, Smarca5, Smarcad1, Smarcal1, Smarcb1, Smarcc1, Smarcc2, Smarcd1, Smarcd2, Smarcd3, Smc2, Smc3, Smc4, Smc5, Smc6, Smchd1, Smco3, Smco4, Smcp, Smcr8, Smdt1, Smg1, Smg5,
Smg6, Smg7, Smg8, Smg9, Smim10l1, Smim10l2a, Smim11, Smim12, Smim13, Smim14, Smim17, Smim19, Smim20, Smim24, Smim26, Smim3, Smim30, Smim31, Smim33, Smim35, Smim45, Smim7, Smim8, Smndc1, Smo,
Smoc2, Smok3c, Smox, Smpd1, Smpd2, Smpd3, Smpd4, Smpd5, Smpdl3b, Smpx, Smr3a, Smtn, Smtnl1, Smtnl2, Smu1, Smurf1, Smurf2, Smyd1, Smyd2, Smyd3, Smyd4, Smyd5, Snai1, Snai2, Snap23,
Snap29, Snap47, Snap91, Snapc1, Snapc2, Snapc3, Snapc4, Snapc5, Snapin, Snca, Sncb, Snd1, Sned1, Snf8, Snhg11, Snhg16, Snip1, Snn, Snorc, Snrk, Snrnp200, Snrnp25, Snrnp27, Snrnp35, Snrnp40,
Snrnp48, Snrnp70, Snrpa, Snrpa1, Snrpb, Snrpb2, Snrpd1, Snrpd2, Snrpd3, Snrpe, Snrpf, Snrpg, Snrpn, Sntb1, Sntb2, Sntg1, Sntg2, Snu13, Snupn, Snurf, Snw1, Snx1, Snx10, Snx11, Snx12,
Snx13, Snx14, Snx15, Snx16, Snx17, Snx18, Snx19, Snx2, Snx20, Snx21, Snx22, Snx24, Snx25, Snx27, Snx29, Snx3, Snx30, Snx31, Snx32, Snx33, Snx4, Snx5, Snx6, Snx7, Snx8,
Snx9, Soat1, Soat2, Sobp, Socs1, Socs2, Socs3, Socs5, Socs7, Sod1, Sod2, Sod3, Sohlh2, Son, Sorbs1, Sorbs2, Sorbs3, Sorcs2, Sord, Sorl1, Sort1, Sos1, Sos2, Sowaha, Sowahc,
Sox11, Sox12, Sox13, Sox15, Sox17, Sox4, Sox5, Sox6, Sox7, Sox8, Sp1, Sp100, Sp140l2, Sp2, Sp3, Sp4, Sp5, Sp7, Sp8, Spa17, Spaar, Spaca6, Spaca7b, Spaca9, Spag1,
Spag11, Spag16, Spag17, Spag4, Spag5, Spag6, Spag9, Spam1, Sparc, Sparcl1, Spart, Spast, Spata1, Spata13, Spata17, Spata18, Spata19, Spata2, Spata20, Spata24, Spata3, Spata31d1e, Spata31e2, Spata31f1a, Spata31f3,
Spata32, Spata33, Spata4, Spata45, Spata6, Spata6l, Spata7, Spatc1l, Spats1, Spats2, Spats2l, Spc24, Spc25, Spcs1, Spcs2, Spcs3, Spdl1, Spdya, Spdye4b, Specc1, Specc1l, Speer2, Spef1, Spef1l, Spef2,
Speg, Spem2, Spesp1, Spg11, Spg21, Spg7, Sphk1, Sphk2, Spi1, Spice1, Spidr, Spin1, Spin4, Spindoc, Spink10, Spink13, Spink2, Spink4, Spink8, Spint1, Spire1, Spire2, Spmap2, Spmip10, Spmip7,
Spmip8, Spn, Spns1, Spns2, Spns3, Spo11, Spock1, Spock2, Spon2, Spop, Spopl, Spout1, Spp1, Spp2, Sppl2a, Sppl2b, Sppl3, Spr, Spred1, Spred2, Spred3, Spring1, Sprn, Sprr1a, Sprr2d,
Sprr2e, Sprr2j-ps, Sprr4, Sprr5, Sprtn, Spry1, Spry2, Spry4, Spryd3, Spryd4, Spryd7, Spsb1, Spsb2, Spsb3, Spsb4, Spta1, Sptan1, Sptb, Sptbn1, Sptbn4, Sptlc1, Sptlc2, Sptssa, Spty2d1, Spz1,
Sqle, Sqor, Sqstm1, Sra1, Srarp, Srbd1, Src, Srcap, Srcin1, Srd5a1, Srd5a3, Srebf1, Srebf2, Srek1, Srek1ip1, Srf, Srfbp1, Srgap1, Srgap2, Srgap3, Srgn, Sri, Srl, Srm, Srp14,
Srp19, Srp68, Srp72, Srp9, Srpk1, Srpk2, Srpk3, Srpra, Srprb, Srr, Srrd, Srrm1, Srrm2, Srrm3, Srrm4, Srrt, Srsf10, Srsf11, Srsf2, Srsf3, Srsf4, Srsf5, Srsf6, Srsf7, Srsf9,
Srxn1, Ss18, Ss18l1, Ss18l2, Ssb, Ssbp1, Ssbp2, Ssbp3, Ssc4d, Ssc5d, Ssh1, Ssh2, Ssh3, Ssmem1, Ssna1, Sspo, Ssr1, Ssr2, Ssr3, Ssrp1, Sstr1, Sstr2, Ssu2, Ssx2ip, Ssxa1,
Ssxb15, St13, St18, St3gal1, St3gal2, St3gal3, St3gal4, St3gal5, St3gal6, St6gal1, St6galnac2, St6galnac3, St6galnac4, St6galnac5, St6galnac6, St7, St7l, St8sia1, St8sia3, St8sia4, St8sia6, Stab1, Stab2, Stac2, Stac3,
Stag1, Stag2, Stag3, Stam, Stam2, Stambp, Stambpl1, Stap1, Stap2, Stard10, Stard13, Stard3, Stard3nl, Stard4, Stard5, Stard6, Stard7, Stard9, Stat3, Stat5a, Stat5b, Stat6, Stau1, Stau2, Stc1,
Stc2, Steap1, Steap2, Steap3, Steap4, Stil, Stim1, Stim2, Stimate, Stip1, Stk10, Stk11, Stk11ip, Stk16, Stk17b, Stk24, Stk25, Stk26, Stk3, Stk31, Stk32b, Stk32c, Stk35, Stk36, Stk38,
Stk38l, Stk39, Stk4, Stk40, Stkld1, Stmn1, Stmn2, Stmnd1, Stn1, Stom, Stoml1, Stoml2, Ston1, Ston2, Stox1, Stox2, Stpg1, Stpg2, Stra6, Stra6l, Strada, Strap, Strbp, Strip1, Strip2,
Strn, Strn3, Strn4, Stt3a, Stt3b, Stub1, Stum, Stx11, Stx12, Stx16, Stx17, Stx18, Stx19, Stx1a, Stx1b, Stx2, Stx3, Stx4a, Stx5a, Stx6, Stx7, Stx8, Stxbp1, Stxbp2, Stxbp3,
Stxbp4, Stxbp5, Stxbp6, Styk1, Styx, Styxl1, Sub1, Sucla2, Suclg1, Sucnr1, Suco, Suds3, Sufu, Sugct, Sugp1, Sugp2, Sugt1, Sulf1, Sulf2, Sult1a1, Sult1b1, Sult1c1, Sult2b1, Sult6b1, Sumf1,
Sumf2, Sumo1, Sumo2, Sumo3, Sun1, Sun2, Suox, Supt16, Supt20, Supt3, Supt5, Supt6, Supt7l, Supv3l1, Surf1, Surf2, Surf4, Surf6, Susd1, Susd2, Susd3, Susd4, Susd5, Susd6, Suv39h1,
Suv39h2, Suz12, Sv2a, Sv2b, Sv2c, Sval2, Svbp, Svep1, Svil, Svop, Svopl, Svs4, Svs6, Swap70, Swi5, Swsap1, Swt1, Syce1, Syce1l, Syce2, Syce3, Sycp2, Sycp2l, Syde1, Syde2,
Syf2, Syk, Sympk, Syn1, Syn3, Syna, Syncrip, Syne1, Syne2, Syne3, Syne4, Syngap1, Syngr1, Syngr2, Syngr3, Syngr4, Synj1, Synj2, Synj2bp, Synm, Synpo, Synpo2, Synpr, Synrg, Syp,
Sypl1, Sypl2, Sys1, Syt1, Syt11, Syt12, Syt13, Syt14, Syt15, Syt17, Syt2, Syt3, Syt5, Syt7, Syt8, Syt9, Sytl2, Sytl3, Syvn1, Szrd1, Szt2, T, Taar5, Taar7d, Taar7f,
Taar9, Tab1, Tab2, Tab3, Tac1, Tac2, Tacc1, Tacc2, Tacc3, Taco1, Tacstd2, Tada1, Tada2a, Tada3, Taf1, Taf10, Taf11, Taf12, Taf13, Taf15, Taf1a, Taf1b, Taf1c, Taf1d, Taf3,
Taf4, Taf4b, Taf5, Taf5l, Taf6, Taf6l, Taf7, Taf7l2, Taf8, Taf9, Tafa2, Tafa3, Tafa4, Tagap, Tagln2, Tal1, Tal2, Taldo1, Tamalin, Tamm41, Tanc1, Tanc2, Tango6, Tank, Taok1,
Taok2, Taok3, Tap1, Tapbpl, Tapt1, Tarbp1, Tarbp2, Tardbp, Tarm1, Tars1, Tars2, Tars3, Tas1r1, Tas1r3, Tas2r114, Tas2r115, Tas2r119, Tas2r122, Tas2r129, Tas2r138, Tas2r143, Tas2r16, Tas2r4, Tas2r40, Tas2r41,
Tasor, Tasor2, Tasp1, Tatdn1, Tatdn2, Tatdn3, Tax1bp1, Taz, Tbata, Tbc1d1, Tbc1d10a, Tbc1d10b, Tbc1d12, Tbc1d13, Tbc1d14, Tbc1d15, Tbc1d17, Tbc1d19, Tbc1d2, Tbc1d20, Tbc1d22a, Tbc1d22b, Tbc1d23, Tbc1d24, Tbc1d25,
Tbc1d30, Tbc1d31, Tbc1d32, Tbc1d4, Tbc1d5, Tbc1d7, Tbc1d8, Tbc1d8b, Tbc1d9, Tbc1d9b, Tbca, Tbcb, Tbcc, Tbccd1, Tbcd, Tbce, Tbcel, Tbck, Tbk1, Tbkbp1, Tbl1xr1, Tbl2, Tbl3, Tbp, Tbpl1,
Tbr1, Tbrg1, Tbrg4, Tbx10, Tbx15, Tbx18, Tbx20, Tbx3, Tbx4, Tbx5, Tbxas1, Tcaf1, Tcaf2, Tcaim, Tcam1, Tcap, Tcea1, Tcea2, Tceal1, Tceal8, Tceal9, Tceanc, Tceanc2, Tcerg1, Tcf12,
Tcf15, Tcf20, Tcf21, Tcf23, Tcf24, Tcf25, Tcf3, Tcf4, Tcf7, Tcf7l2, Tchp, Tcim, Tcirg1, Tcn2, Tcof1, Tcp1, Tcp11l1, Tcp11l2, Tcp11x2, Tcta, Tcte2, Tctn1, Tctn3, Tdg, Tdp1,
Tdp2, Tdpoz6, Tdpoz8, Tdrd3, Tdrd5, Tdrd7, Tdrd9, Tdrkh, Tdrp, Tead2, Tec, Tecpr1, Tecpr2, Tecr, Tecrl, Tectb, Tedc1, Tedc2, Teddm1b, Teddm2, Tef, Tefm, Tek, Tekt5, Telo2,
Ten1, Tenm1, Tenm2, Tenm3, Tenm4, Tent2, Tent4a, Tent4b, Tent5a, Tent5b, Tent5c, Tent5d, Tep1, Tepsin, Terb2, Terf1, Terf2, Terf2ip, Tert, Tes, Tesc, Tesk1, Tesk2, Tesmin, Tespa1,
Tet1, Tet2, Tet3, Tex10, Tex101, Tex12, Tex14, Tex15, Tex19.1, Tex2, Tex22, Tex261, Tex264, Tex29, Tex30, Tex38, Tex48, Tex50, Tex53, Tex9, Tfam, Tfap2b, Tfap2c, Tfap2e, Tfap4,
Tfb1m, Tfb2m, Tfcp2, Tfcp2l1, Tfdp2, Tfe3, Tfeb, Tfg, Tfip11, Tfpi, Tfpi2, Tfpt, Tfr2, Tfrc, Tg, Tgds, Tgfa, Tgfb1, Tgfb1i1, Tgfb2, Tgfb3, Tgfbi, Tgfbr1, Tgfbr3, Tgfbrap1,
Tgif1, Tgif2, Tgm1, Tgm2, Tgm4, Tgm6, Tgs1, Th, Tha1, Thada, Thap1, Thap11, Thap2, Thap3, Thap4, Thap7, Thbd, Thbs1, Thbs2, Thbs3, Thbs4, Them4, Them5, Them6, Them7,
Themis, Themis2, Themis3, Thg1l, Thnsl1, Thnsl2, Thoc1, Thoc2, Thoc2l, Thoc3, Thoc6, Thop1, Thra, Thrap3, Thrb, Thrsp, Thsd1, Thsd4, Thsd7a, Thsd7b, Thtpa, Thumpd1, Thumpd2, Thumpd3, Thy1,
Thyn1, Tia1, Tial1, Tiam1, Tiam2, Ticam1, Ticrr, Tie1, Tifa, Tigar, Tigd2, Tigd3, Tigd5, Timcc, Timd2, Timd4, Timd5, Timeless, Timm10, Timm10b, Timm13, Timm17a, Timm17b, Timm21, Timm22,
Timm23, Timm29, Timm44, Timm50, Timm8b, Timm9, Timmdc1, Timp1, Timp2, Timp3, Tinagl1, Tinf2, Tiparp, Tipin, Tiprl, Tirap, Tjp1, Tjp2, Tjp3, Tk1, Tk2, Tkfc, Tkt, Tlcd1, Tlcd2,
Tlcd3a, Tlcd3b, Tlcd4, Tldc2, Tle1, Tle2, Tle3, Tle4, Tle5, Tle6, Tlk1, Tlk2, Tll1, Tln1, Tln2, Tlnrd1, Tlr1, Tlr12, Tlr3, Tlr4, Tlr5, Tlr9, Tm2d1, Tm2d2, Tm2d3,
Tm4sf1, Tm6sf1, Tm6sf2, Tm7sf2, Tm9sf1, Tm9sf2, Tm9sf3, Tm9sf4, Tma16, Tma7, Tmbim1, Tmbim4, Tmbim6, Tmc3, Tmc4, Tmc6, Tmc7, Tmc8, Tmcc1, Tmcc2, Tmcc3, Tmco1, Tmco4, Tmco6, Tmed1,
Tmed10, Tmed2, Tmed3, Tmed4, Tmed5, Tmed7, Tmed8, Tmed9, Tmeff2, Tmem100, Tmem101, Tmem106b, Tmem106c, Tmem107, Tmem108, Tmem109, Tmem11, Tmem114, Tmem115, Tmem116, Tmem117, Tmem119, Tmem120a, Tmem120b, Tmem123,
Tmem126a, Tmem126b, Tmem127, Tmem128, Tmem129, Tmem130, Tmem131, Tmem131l, Tmem132a, Tmem132b, Tmem132c, Tmem135, Tmem138, Tmem139, Tmem140, Tmem141, Tmem143, Tmem144, Tmem145, Tmem147, Tmem14a, Tmem14c, Tmem150b, Tmem150c, Tmem151a,
Tmem154, Tmem156, Tmem158, Tmem160, Tmem161a, Tmem161b, Tmem163, Tmem164, Tmem165, Tmem167, Tmem167b, Tmem168, Tmem169, Tmem170, Tmem170b, Tmem175, Tmem176a, Tmem176b, Tmem177, Tmem178, Tmem178b, Tmem179, Tmem179b, Tmem18, Tmem181a,
Tmem182, Tmem183a, Tmem184b, Tmem184c, Tmem185a, Tmem186, Tmem19, Tmem191, Tmem192, Tmem196, Tmem198, Tmem198b, Tmem200a, Tmem201, Tmem203, Tmem204, Tmem205, Tmem208, Tmem209, Tmem212, Tmem214, Tmem216, Tmem217, Tmem217b, Tmem218,
Tmem219, Tmem220, Tmem221, Tmem222, Tmem223, Tmem229b, Tmem230, Tmem231, Tmem232, Tmem235, Tmem237, Tmem238l, Tmem240, Tmem242, Tmem243, Tmem245, Tmem247, Tmem248, Tmem25, Tmem253, Tmem255a, Tmem256, Tmem258, Tmem259, Tmem260,
Tmem263, Tmem265, Tmem266, Tmem267, Tmem268, Tmem270, Tmem271rt, Tmem273, Tmem275, Tmem278, Tmem33, Tmem35a, Tmem35b, Tmem38a, Tmem38b, Tmem39a, Tmem39b, Tmem40, Tmem41b, Tmem42, Tmem43, Tmem44, Tmem45a, Tmem47, Tmem50a,
Tmem50b, Tmem53, Tmem59, Tmem60, Tmem62, Tmem63a, Tmem63b, Tmem63c, Tmem64, Tmem65, Tmem67, Tmem68, Tmem69, Tmem70, Tmem71, Tmem72, Tmem79, Tmem80, Tmem81, Tmem82, Tmem86a, Tmem86b, Tmem87a, Tmem87b, Tmem89,
Tmem8b, Tmem9, Tmem94, Tmem97, Tmem98, Tmf1, Tmie, Tmigd1, Tmigd3, Tmod1, Tmod2, Tmod3, Tmod4, Tmpo, Tmppe, Tmprss11a, Tmprss11b, Tmprss11g, Tmprss12, Tmprss2, Tmprss5, Tmprss7, Tmsb10, Tmsb15b1, Tmsb15l,
Tmsb4x, Tmt1a, Tmtc1, Tmtc2, Tmtc3, Tmtc4, Tmub1, Tmub2, Tmx1, Tmx2, Tmx4, Tnc, Tnfaip1, Tnfaip2, Tnfaip3, Tnfaip6, Tnfaip8, Tnfaip8l1, Tnfaip8l2, Tnfaip8l3, Tnfrsf11a, Tnfrsf11b, Tnfrsf12a, Tnfrsf13b, Tnfrsf14,
Tnfrsf18, Tnfrsf19, Tnfrsf1a, Tnfrsf21, Tnfrsf22, Tnfrsf23, Tnfrsf25, Tnfrsf26, Tnfrsf9, Tnfsf10, Tnfsf12, Tnfsf13, Tnfsf13b, Tnfsf14, Tnfsf18, Tnfsf4, Tnfsf8, Tnfsf9, Tnfsfm13, Tnik, Tnip1, Tnip2, Tnk1, Tnk2, Tnks,
Tnks2, Tnn, Tnnc1, Tnni1, Tnni2, Tnni3, Tnnt1, Tnnt2, Tnnt3, Tnpo1, Tnpo2, Tnpo3, Tnrc18, Tnrc6a, Tnrc6b, Tnrc6c, Tns1, Tns2, Tns3, Tns4, Tob1, Tob2, Toe1, Togaram1, Togaram2,
Tollip, Tom1, Tom1l1, Tom1l2, Tomm20, Tomm22, Tomm34, Tomm40, Tomm40l, Tomm5, Tomm6, Tomm7, Tomm70a, Tomt, Top1, Top1mt, Top2a, Top2b, Top3a, Top3b, Top6bl, Topaz1, Topbp1, Topors, Toporsl,
Tor1a, Tor1aip1, Tor1aip2, Tor1b, Tor2a, Tor3a, Tor4a, Tox, Tox2, Tox4, Tp63, Tpbg, Tpcn1, Tpcn2, Tpd52, Tpd52l1, Tpd52l2, Tpgs1, Tpgs2, Tph1, Tph2, Tpi1, Tpk1, Tpm1, Tpm2,
Tpm3, Tpm4, Tpmt, Tpo, Tpp1, Tpp2, Tppp, Tppp3, Tpr, Tpra1, Tprg1l, Tprkb, Tprn, Tpsab1, Tpsb2, Tpsg1, Tpst1, Tpst2, Tpt1, Tpx2, Tra2a, Tra2b, Trabd, Trabd2b, Tradd,
Traf1, Traf2, Traf3, Traf3ip2, Traf3ip3, Traf4, Traf5, Traf6, Traf7, Trafd1, Traip, Traj13, Traj15, Traj41, Traj50, Traj56, Traj57, Traj59, Traj7, Trak2, Tram1, Tram2, Trank1, Trap1, Trappc1,
Trappc10, Trappc11, Trappc12, Trappc13, Trappc14, Trappc2, Trappc2b, Trappc2l, Trappc3, Trappc3l, Trappc4, Trappc5, Trappc6a, Trappc6b, Trappc8, Trappc9, Trav13-5, Trav16, Trav2, Trav6-1, Trav6-3, Trbj1-1, Trbj1-2, Trbj1-3, Trbj2-1,
Trbj2-2, Trbj2-3, Trbj2-4, Trbj2-5, Trbv1, Trbv12-2, Trbv13-2, Trbv13-3, Trbv14, Trbv16, Trbv23, Trbv31, Trdmt1, Trdn, Trdv4, Treh, Treml1, Treml2, Treml4, Trex1, Trf, Trgj2, Trgv1, Trgv6, Trh,
Trhr2, Triap1, Trib1, Trib2, Trib3, Tril, Trim10, Trim11, Trim12c, Trim13, Trim14, Trim15, Trim16, Trim17, Trim2, Trim21, Trim23, Trim24, Trim25, Trim26, Trim27, Trim28, Trim3, Trim30a, Trim30b,
Trim30d, Trim32, Trim34a, Trim35, Trim36, Trim39, Trim40, Trim44, Trim45, Trim46, Trim47, Trim56, Trim58, Trim63, Trim65, Trim68, Trim69, Trim7, Trim72, Trim75, Trim80, Triml1, Triml2, Trio, Triobp,
Trip10, Trip11, Trip12, Trip13, Trip4, Trip6, Triqk, Trir, Trit1, Trmo, Trmt1, Trmt10a, Trmt10b, Trmt10c, Trmt11, Trmt112, Trmt13, Trmt1l, Trmt2b, Trmt44, Trmt5, Trmt6, Trmt61a, Trmt9b, Trmu,
Trnau1ap, Trnp1, Trnt1, Troap, Trp53, Trp53bp1, Trp53bp2, Trp53i11, Trp53i13, Trp53inp1, Trp53inp2, Trp53rka, Trp53rkb, Trp53tg5, Trpa1, Trpc1, Trpc2, Trpc3, Trpc4, Trpc4ap, Trpc7, Trpd52l3, Trpm1, Trpm2, Trpm4,
Trpm5, Trpm6, Trpm7, Trpm8, Trps1, Trpt1, Trpv2, Trpv4, Trrap, Trub1, Trub2, Try5, Tsacc, Tsc1, Tsc2, Tsc22d1, Tsc22d2, Tsc22d3, Tsc22d4, Tsen15, Tsen2, Tsen34, Tsen54, Tsfm, Tsg101,
Tsga10, Tsga10ip, Tshb, Tshr, Tshz1, Tshz2, Tshz3, Tsku, Tsn, Tsnax, Tsnaxip1, Tspan1, Tspan11, Tspan12, Tspan13, Tspan14, Tspan15, Tspan17, Tspan18, Tspan2, Tspan31, Tspan32, Tspan33, Tspan4, Tspan5,
Tspan6, Tspan8, Tspan9, Tspear, Tspo, Tspo2, Tspoap1, Tspyl1, Tspyl2, Tspyl3, Tspyl4, Tspyl5, Tsr1, Tsr2, Tsr3, Tssc4, Tssk6, Tst, Tstd1, Tstd2, Ttbk2, Ttc1, Ttc12, Ttc13, Ttc14,
Ttc16, Ttc17, Ttc19, Ttc21a, Ttc21b, Ttc23, Ttc23l, Ttc24, Ttc27, Ttc28, Ttc29, Ttc3, Ttc32, Ttc33, Ttc34, Ttc38, Ttc39a, Ttc39b, Ttc39c, Ttc39d, Ttc4, Ttc41, Ttc5, Ttc6, Ttc7,
Ttc8, Ttc9, Ttc9c, Ttf1, Ttf2, Tti1, Tti2, Ttk, Ttl, Ttll1, Ttll10, Ttll11, Ttll12, Ttll13, Ttll3, Ttll4, Ttll5, Ttll7, Ttll8, Ttll9, Ttn, Ttpal, Ttyh1, Ttyh2, Ttyh3,
Tuba1a, Tuba1b, Tuba1c, Tuba4a, Tuba8, Tubb2a, Tubb2b, Tubb4b, Tubb6, Tubd1, Tube1, Tubg1, Tubgcp2, Tubgcp3, Tubgcp4, Tubgcp5, Tubgcp6, Tufm, Tulp1, Tulp2, Tulp3, Tulp4, Tusc1, Tusc2, Tusc3,
Tut1, Tut4, Tut7, Tvp23a, Tvp23b, Twf1, Twf2, Twnk, Twsg1, Txk, Txlnb, Txlng, Txn1, Txn2, Txndc11, Txndc12, Txndc15, Txndc16, Txndc17, Txndc2, Txndc5, Txndc8, Txndc9, Txnip, Txnl1,
Txnl4a, Txnl4b, Txnrd1, Txnrd2, Txnrd3, Tymp, Tyms, Tyro3, Tyrobp, Tyrp1, Tysnd1, Tyw1, Tyw2, Tyw3, Tyw5, Tzmp1, U2af1, U2af1l4, U2af2, U2surp, Uaca, Uap1, Uap1l1, Uba1, Uba2,
Uba3, Uba52, Uba6, Uba7, Ubac1, Ubac2, Ubald1, Ubald2, Ubap1, Ubap2, Ubap2l, Ubash3a, Ubash3b, Ubb, Ubc, Ube2a, Ube2b, Ube2c, Ube2d1, Ube2d2a, Ube2d3, Ube2e1, Ube2e2, Ube2e3, Ube2f,
Ube2g1, Ube2g2, Ube2h, Ube2i, Ube2j2, Ube2k, Ube2l3, Ube2l6, Ube2m, Ube2n, Ube2o, Ube2q1, Ube2q2, Ube2ql1, Ube2r2, Ube2s, Ube2t, Ube2v1, Ube2v2, Ube2w, Ube2z, Ube3a, Ube3b, Ube3c, Ube3d,
Ube4a, Ube4b, Ubfd1, Ubl3, Ubl4a, Ubl5, Ubl7, Ublcp1, Ubn1, Ubn2, Ubox5, Ubp1, Ubqln1, Ubqln2, Ubqln4, Ubr1, Ubr2, Ubr3, Ubr4, Ubtd1, Ubtd2, Ubxn1, Ubxn10, Ubxn11, Ubxn2a,
Ubxn2b, Ubxn4, Ubxn6, Ubxn8, Uchl1, Uchl3, Uchl4, Uchl5, Uck1, Uck2, Uckl1, Ucma, Ucn3, Ucp2, Uevld, Ufc1, Ufd1, Ufl1, Ufm1, Ufsp1, Ufsp2, Ugcg, Ugdh, Uggt1, Uggt2,
Ugp2, Ugt1a1, Ugt1a10, Ugt1a2, Ugt1a5, Ugt1a6a, Ugt1a9, Ugt2a2, Ugt2b1, Ugt2b36, Ugt3a2, Uhmk1, Uhrf1, Uhrf2, Uimc1, Ulbp1, Ulk1, Ulk2, Ulk3, Ulk4, Umad1, Umps, Unc119, Unc13a, Unc13b,
Unc13d, Unc45a, Unc45b, Unc50, Unc5a, Unc5b, Unc5c, Unc79, Unc93b1, Ung, Unk, Unkl, Upb1, Upf1, Upf2, Upf3a, Upf3b, Upk1b, Upk3bl, Upp1, Upp2, Uprt, Uqcc1, Uqcc2, Uqcc3,
Uqcc4, Uqcc5, Uqcc6, Uqcr10, Uqcr11, Uqcrc1, Uqcrc2, Uqcrfs1, Uqcrh, Uqcrq, Urad, Urb1, Urb2, Urgcp, Uri1, Urm1, Urod, Uros, Usb1, Use1, Usf1, Usf2, Usf3, Ush2a, Ushbp1,
Uso1, Usp1, Usp10, Usp11, Usp12, Usp13, Usp14, Usp15, Usp16, Usp18, Usp19, Usp2, Usp20, Usp21, Usp22, Usp24, Usp25, Usp27x, Usp28, Usp29, Usp3, Usp30, Usp31, Usp32, Usp33,
Usp34, Usp35, Usp36, Usp37, Usp38, Usp39, Usp4, Usp40, Usp42, Usp43, Usp44, Usp45, Usp46, Usp47, Usp48, Usp5, Usp53, Usp54, Usp6nl, Usp8, Usp9x, Uspl1, Ust, Utp11, Utp14a,
Utp14b, Utp15, Utp18, Utp20, Utp23, Utp25, Utp3, Utp4, Utp6, Uts2b, Uvrag, Uvssa, Uxs1, Uxt, V1ra8, V1rd18, Vac14, Vamp1, Vamp2, Vamp4, Vamp8, Vangl1, Vangl2, Vapa, Vapb,
Vash2, Vasn, Vasp, Vat1, Vav1, Vav2, Vax1, Vbp1, Vcam1, Vcan, Vcf1, Vcf2, Vcl, Vcp, Vcpip1, Vcpkmt, Vdac2, Vdac3, Vdr, Vegfa, Vegfb, Vegfc, Vegfd, Veph1, Vezt,
Vgf, Vgll2, Vgll3, Vgll4, Vhl, Vil1, Vill, Vim, Vipas39, Vipr1, Vipr2, Virma, Vit, Vkorc1, Vkorc1l1, Vldlr, Vma12, Vma21, Vma22, Vmac, Vmn1r1, Vmn1r167, Vmn1r180, Vmn1r185, Vmn1r197,
Vmn1r202, Vmn1r205, Vmn1r213, Vmn1r234, Vmn1r25, Vmn1r31, Vmn1r39, Vmn1r4, Vmn1r41, Vmn1r44, Vmn1r51, Vmn1r65, Vmn1r69, Vmn1r75, Vmn2r102, Vmn2r115, Vmn2r15, Vmn2r23, Vmn2r69, Vmn2r7, Vmn2r99, Vmp1, Vnn1, Vopp1, Vpreb1a,
Vpreb3, Vps11, Vps13a, Vps13b, Vps13d, Vps16, Vps18, Vps25, Vps26a, Vps26b, Vps28, Vps29, Vps33a, Vps33b, Vps35, Vps35l, Vps36, Vps37a, Vps37b, Vps37c, Vps37d, Vps39, Vps41, Vps45, Vps4a,
Vps4b, Vps50, Vps51, Vps52, Vps53, Vps54, Vps72, Vps8, Vps9d1, Vrk1, Vrk2, Vrk3, Vrtn, Vsig1, Vsig10, Vsig10l, Vsig4, Vsig8, Vsir, Vsnl1, Vstm2a, Vstm2b, Vsx1, Vta1, Vtcn1,
Vti1a, Vti1b, Vtn, Vwa1, Vwa3a, Vwa3b, Vwa5a, Vwa5b1, Vwa5b2, Vwa8, Vwc2, Vwce, Vwf, Wac, Wapl, Wars1, Wars2, Was, Wasf1, Wasf2, Washc1, Washc2, Washc3, Washc4, Washc5,
Wasl, Wbp1, Wbp11, Wbp1l, Wbp2, Wbp4, Wdcp, Wdfy1, Wdfy2, Wdfy3, Wdfy4, Wdhd1, Wdpcp, Wdr1, Wdr11, Wdr12, Wdr13, Wdr17, Wdr18, Wdr19, Wdr24, Wdr25, Wdr26, Wdr27, Wdr3,
Wdr31, Wdr33, Wdr35, Wdr36, Wdr37, Wdr38, Wdr4, Wdr41, Wdr43, Wdr44, Wdr45, Wdr45b, Wdr46, Wdr47, Wdr48, Wdr49, Wdr5, Wdr53, Wdr54, Wdr55, Wdr59, Wdr5b, Wdr6, Wdr62, Wdr7,
Wdr70, Wdr73, Wdr74, Wdr75, Wdr76, Wdr77, Wdr81, Wdr82, Wdr83, Wdr83os, Wdr89, Wdr90, Wdr91, Wdr93, Wdr95, Wdsub1, Wdtc1, Wee1, Wfdc1, Wfdc10, Wfdc11, Wfdc15b, Wfdc16, Wfdc9, Wfikkn2,
Wfs1, Whamm, Whrn, Wif1, Wipf1, Wipf2, Wipf3, Wipi1, Wipi2, Wiz, Wls, Wnk1, Wnk2, Wnk3, Wnk4, Wnt1, Wnt10a, Wnt10b, Wnt11, Wnt2, Wnt3, Wnt3a, Wnt5a, Wnt5b, Wnt6,
Wnt7a, Wnt7b, Wrap53, Wrap73, Wrn, Wsb1, Wsb2, Wscd1, Wscd2, Wtap, Wtip, Wwc2, Wwox, Wwp1, Wwp2, Wwtr1, Xab2, Xaf1, Xbp1, Xcl1, Xdh, Xiap, Xkr4, Xkr5, Xkr7,
Xkr8, Xkr9, Xkrx, Xndc1, Xntrpc, Xpa, Xpc, Xpnpep1, Xpnpep2, Xpnpep3, Xpo1, Xpo4, Xpo5, Xpo6, Xpo7, Xpot, Xrcc1, Xrcc2, Xrcc3, Xrcc4, Xrcc5, Xrcc6, Xrn1, Xrn2, Xrra1,
Xtbd1, Xxylt1, Xylt2, Yae1d1, Yaf2, Yap1, Yars1, Yars2, Ybey, Ybx1, Ydjc, Yeats4, Yes1, Yif1a, Yif1b, Yipf1, Yipf2, Yipf3, Yipf4, Yipf5, Yipf6, Yjefn3, Yju2, Yju2b, Ykt6,
Ylpm1, Yme1l1, Yod1, Ypel1, Ypel3, Ypel4, Ypel5, Yrdc, Ythdc1, Ythdf1, Ythdf2, Ythdf3, Ywhab, Ywhae, Ywhag, Ywhah, Ywhaq, Ywhaz, Yy1, Yy2, Zan, Zap70, Zar1, Zbbx, Zbed3,
Zbed4, Zbed6, Zbp1, Zbtb1, Zbtb10, Zbtb11, Zbtb14, Zbtb16, Zbtb17, Zbtb18, Zbtb2, Zbtb20, Zbtb21, Zbtb22, Zbtb24, Zbtb25, Zbtb26, Zbtb3, Zbtb32, Zbtb33, Zbtb34, Zbtb35, Zbtb37, Zbtb38, Zbtb39,
Zbtb4, Zbtb40, Zbtb41, Zbtb42, Zbtb43, Zbtb44, Zbtb45, Zbtb46, Zbtb47, Zbtb48, Zbtb49, Zbtb5, Zbtb6, Zbtb7a, Zbtb7b, Zbtb7c, Zbtb8b, Zbtb8os, Zbtb9, Zc2hc1a, Zc2hc1c, Zc3h10, Zc3h11a, Zc3h12a, Zc3h12b,
Zc3h12c, Zc3h13, Zc3h14, Zc3h15, Zc3h18, Zc3h3, Zc3h4, Zc3h6, Zc3h7a, Zc3h8, Zc3hav1, Zc3hav1l, Zc3hc1, Zc4h2, Zcchc10, Zcchc14, Zcchc17, Zcchc2, Zcchc24, Zcchc3, Zcchc4, Zcchc7, Zcchc8, Zcchc9, Zcrb1,
Zcwpw1, Zdhhc1, Zdhhc12, Zdhhc14, Zdhhc16, Zdhhc17, Zdhhc18, Zdhhc19, Zdhhc2, Zdhhc20, Zdhhc21, Zdhhc23, Zdhhc24, Zdhhc25, Zdhhc3, Zdhhc4, Zdhhc5, Zdhhc6, Zdhhc7, Zdhhc9, Zeb1, Zeb2, Zer1, Zfand1, Zfand2a,
Zfand2b, Zfand3, Zfand4, Zfand5, Zfand6, Zfas1, Zfat, Zfc3h1, Zfhx2, Zfhx3, Zfhx4, Zfp1, Zfp1003, Zfp1006, Zfp101, Zfp105, Zfp106, Zfp109, Zfp11, Zfp110, Zfp111, Zfp112, Zfp113, Zfp114, Zfp119a,
Zfp119b, Zfp12, Zfp120, Zfp128, Zfp13, Zfp141, Zfp142, Zfp143, Zfp146, Zfp148, Zfp157, Zfp160, Zfp169, Zfp174, Zfp180, Zfp182, Zfp184, Zfp185, Zfp189, Zfp2, Zfp202, Zfp207, Zfp212, Zfp213, Zfp217,
Zfp219, Zfp229, Zfp235, Zfp236, Zfp239, Zfp24, Zfp248, Zfp251, Zfp26, Zfp260, Zfp263, Zfp266, Zfp267, Zfp268, Zfp27, Zfp275, Zfp276, Zfp277, Zfp28, Zfp280b, Zfp280c, Zfp280d, Zfp281, Zfp282, Zfp286,
Zfp292, Zfp30, Zfp300, Zfp316, Zfp318, Zfp322a, Zfp324, Zfp326, Zfp329, Zfp334, Zfp335, Zfp341, Zfp346, Zfp35, Zfp354a, Zfp354b, Zfp354c, Zfp358, Zfp36, Zfp365, Zfp367, Zfp369, Zfp36l1, Zfp36l2, Zfp382,
Zfp383, Zfp384, Zfp385a, Zfp385b, Zfp385c, Zfp386, Zfp39, Zfp395, Zfp397, Zfp398, Zfp40, Zfp407, Zfp408, Zfp41, Zfp410, Zfp414, Zfp418, Zfp420, Zfp422, Zfp423, Zfp426, Zfp428, Zfp429, Zfp438, Zfp444,
Zfp446, Zfp451, Zfp454, Zfp455, Zfp456, Zfp457, Zfp458, Zfp459, Zfp46, Zfp462, Zfp467, Zfp472, Zfp473, Zfp474, Zfp493, Zfp503, Zfp507, Zfp51, Zfp511, Zfp512, Zfp512b, Zfp513, Zfp516, Zfp518a, Zfp518b,
Zfp521, Zfp524, Zfp526, Zfp532, Zfp536, Zfp54, Zfp541, Zfp551, Zfp553, Zfp558, Zfp560, Zfp563, Zfp566, Zfp568, Zfp574, Zfp575, Zfp579, Zfp58, Zfp580, Zfp583, Zfp592, Zfp593, Zfp593os, Zfp595, Zfp597,
Zfp598, Zfp599, Zfp60, Zfp605, Zfp606, Zfp607b, Zfp608, Zfp609, Zfp61, Zfp612, Zfp617, Zfp618, Zfp619, Zfp62, Zfp622, Zfp623, Zfp628, Zfp629, Zfp637, Zfp638, Zfp639, Zfp64, Zfp644, Zfp646, Zfp648,
Zfp65, Zfp652, Zfp653, Zfp654, Zfp655, Zfp658, Zfp661, Zfp663, Zfp664, Zfp667, Zfp668, Zfp672, Zfp677, Zfp68, Zfp687, Zfp688, Zfp689, Zfp69, Zfp691, Zfp696, Zfp697, Zfp703, Zfp704, Zfp706, Zfp707,
Zfp708, Zfp709, Zfp710, Zfp712, Zfp715, Zfp719, Zfp729a, Zfp729b, Zfp735, Zfp738, Zfp74, Zfp740, Zfp746, Zfp747, Zfp747l1, Zfp748, Zfp759, Zfp760, Zfp763, Zfp764, Zfp764l1, Zfp768, Zfp770, Zfp771, Zfp775,
Zfp777, Zfp784, Zfp786, Zfp787, Zfp788, Zfp790, Zfp791, Zfp799, Zfp800, Zfp804b, Zfp808, Zfp809, Zfp81, Zfp810, Zfp811, Zfp819, Zfp82, Zfp820, Zfp821, Zfp825, Zfp827, Zfp830, Zfp831, Zfp839, Zfp84,
Zfp846, Zfp85, Zfp850, Zfp865, Zfp866, Zfp867, Zfp868, Zfp87, Zfp871, Zfp872, Zfp874a, Zfp874b, Zfp879, Zfp882, Zfp9, Zfp90, Zfp91, Zfp92, Zfp93, Zfp932, Zfp933, Zfp935, Zfp936, Zfp937, Zfp938,
Zfp94, Zfp940, Zfp941, Zfp942, Zfp944, Zfp945, Zfp946, Zfp948, Zfp949, Zfp950, Zfp952, Zfp953, Zfp954, Zfp956, Zfp957, Zfp958, Zfp959, Zfp960, Zfp961, Zfp963, Zfp964, Zfp971, Zfp974, Zfp975, Zfp976,
Zfp981, Zfp982, Zfp985, Zfp988, Zfp994, Zfpl1, Zfpm1, Zfpm2, Zfr, Zfr2, Zfyve1, Zfyve16, Zfyve19, Zfyve21, Zfyve26, Zfyve27, Zfyve28, Zfyve9, Zg16, Zgpat, Zgrf1, Zhx1, Zhx2, Zhx3, Zic5,
Zik1, Zim1, Zkscan1, Zkscan14, Zkscan16, Zkscan17, Zkscan2, Zkscan3, Zkscan4, Zkscan5, Zkscan6, Zkscan8, Zmat1, Zmat2, Zmat3, Zmat4, Zmat5, Zmiz1, Zmiz2, Zmpste24, Zmym1, Zmym2, Zmym3, Zmym4, Zmym5,
Zmym6, Zmynd10, Zmynd11, Zmynd12, Zmynd19, Zmynd8, Znfx1, Zng1, Znhit1, Znhit2, Znhit3, Znhit6, Znrd2, Znrf1, Znrf2, Znrf3, Znrf4, Zpbp, Zpbp2, Zpld1, Zpld2, Zpr1, Zranb1, Zranb2, Zranb3,
Zrsr2, Zrsr2-ps1, Zscan10, Zscan12, Zscan18, Zscan2, Zscan20, Zscan21, Zscan22, Zscan25, Zscan29, Zscan5b, Zswim1, Zswim2, Zswim3, Zswim4, Zswim6, Zswim7, Zswim8, Zswim9, Zup1, Zw10, Zwilch, Zwint, Zxdc
